Organism: Xenopus laevis
Source: Gene Ontology annotations
Aspect: biological process
Evidence codes: ISS sequence or structural similarity

Genes annotated directly (1):
- foxp2.L (forkhead box P2 L homeolog): acts upstream of or within, ISS

GO term: caudate nucleus development
The progression of the caudate nucleus over time from its initial formation until its mature state. The caudate nucleus is the C-shaped structures of the striatum containing input neurons involved with control of voluntary movement in the brain.
Identifier: GO:0021757
Parent terms: is a neural nucleus development; part of striatum development
